purine ribonucleotide catabolic process
Mus musculus, Gene Ontology annotations

The chemical reactions and pathways resulting in the breakdown of a purine ribonucleotide, a compound consisting of ribonucleoside (a purine base linked to a ribose sugar) esterified with a phosphate group at either the 3' or 5'-hydroxyl group of the sugar.

Identifier: GO:0009154
Synonyms: purine ribonucleotide breakdown; purine ribonucleotide catabolism; purine ribonucleotide degradation
Parent terms: is a purine nucleotide catabolic process; is a purine ribonucleotide metabolic process; is a ribonucleotide catabolic process
Child terms with annotated genes: ITP catabolic process (1); AMP catabolic process (10); cAMP catabolic process (10); IMP catabolic process (8); ADP catabolic process (63); GMP catabolic process (11); cGMP catabolic process (6); GDP catabolic process (2)
Aspect: biological process
Evidence codes: IBA biological aspect of ancestor; IEA electronic annotation; ISO sequence orthology; ISS sequence or structural similarity

Genes annotated directly (3):
- Hint1 (histidine triad nucleotide binding protein 1): involved in, ISS; IBA; IEA; ISO
- Pde2a (phosphodiesterase 2A, cGMP-stimulated): involved in, IEA
- Nt5c2 (5'-nucleotidase, cytosolic II): involved in, IBA

Further genes annotated to more specific terms (92):
Pklr, Nt5c1a, Hk2, Aldoart2, Eno3, Fabp1, Hk3, Pde9a, Entpd4, Rasl2-9, Xdh, Xpo4, Yap1, Gale, Pde1a, Pgk1, Pfkp, Lipa, Pfkm, Nt5c, Bcl2l13, Eno1, Pde8b, Pde4d, Enpp1,
Galt, Pfkfb2, Tpi1, Adpgk, Ran, Uox, Gmpr2, Pde5a, Pde8a, Foxk2, Gck, Hprt1, Pde10a, Gapdhrt2, Pfkl, Gapdhrt, Nt5e, Eno2, Nt5c1b, Gnat1, Gpi1, Hkdc1, Pde4a, Itpa, Ep300,
Gapdh, Urah, Pde4c, Pgk2, Nudt9, Tkfc, Pde7a, Pnp, Gpr87, Hspa12a, Ada, Pfkfb4, Pgam2, Galk1, Entpd1, Pde4b, Aldob, Aldoc, Mfsd8, Gda, Eno4, Col6a1, Pkm, Nudt18, Pgam1,
Ucp2, Fkrp, Urad, Pde7b, Ampd3, Nt5m, Gapdhs, Bpgm, Sirt6, Khk, Mttp, Pfkfb1, Aldoa, Hk1, Mpi, Foxk1, Pfkfb3
